Structure: adult doublesex pCd (male) neuron
Species: Drosophila melanogaster
Database: Alliance of Genome Resources curated wild-type expression
Description: Doublesex-expressing neuron of the male that is part of a cluster in the superior medial protocerebrum (Rideout et al., 2010). It is cholinergic and also expresses fruitless (Jung et al., 2020). There are more of these cells in the male (approximately 16) than pCd (female) neurons in the female (approximately 12) (Robinett et al., 2010; Kimura et al., 2015). They are required for long-term normal increases in mating behavior and aggression in some social contexts (Zhang et al., 2019; Jung et al., 2020). Four of these cells per hemisphere arise from the DM2 (DPMpm1) neuroblast (Ren et al., 2016).
Identifier: FBbt:00047352
Synonyms: adult doublesex pC3 (male) neuron; adult doublesex posterior Cell, dorsal (male); adult male doublesex pCd neuron; doublesex-expressing posterior Cell-3 (male); dsx-expressing posterior Cell-3 (male); dsx-pC3 (male)
Parent terms: is a adult doublesex pCd neuron; is a adult cholinergic neuron; part of male organism

Genes expressed here (4):
- ChAT (Choline acetyltransferase): (adult stage, in situ reporter) PMID:31810837
- dsx (doublesex): (adult stage, in situ reporter) PMID:31810837; (adult stage, in situ reporter) PMID:24991959; 3 more
- elav (embryonic lethal abnormal vision): (adult stage, in situ reporter) PMID:27855059
- fru (fruitless): (adult stage, in situ reporter) PMID:24991959; (adult stage, in situ reporter) PMID:31810837
